# transferase activity

Organism: Sus scrofa
Source: Gene Ontology annotations
Aspect: molecular function
Further genes annotated only to more specific terms: 1552
Evidence codes: IBA biological aspect of ancestor; IEA electronic annotation

Catalysis of the transfer of a group, e.g. a methyl group, glycosyl group, acyl group, phosphorus-containing, or other groups, from one compound (generally regarded as the donor) to another compound (generally regarded as the acceptor). Transferase is the systematic name for any enzyme of EC class 2.

Genes annotated directly (1):
- FTCDNL1 (formiminotransferase cyclodeaminase N-terminal like): enables, IEA; IBA

Genes annotated directly: enables, IEA (660):
A0A286ZNZ8, A0A286ZRE0, A0A286ZY75, A0A287A0G8, A0A287A798, A0A287AFM3, A0A287ANG8, A0A287B5K4, A0A287BLG7, A0A287BSV4, A0A5G2Q7G9, A0A5G2Q7N4, A0A5G2Q8M2, A0A5G2Q8Q7, A0A5G2Q8T6, A0A5G2Q8W9, A0A5G2QAV7, A0A5G2QBF5, A0A5G2QCQ1, A0A5G2QDF7, A0A5G2QES8, A0A5G2QFD3, A0A5G2QFP6, A0A5G2QFW4, A0A5G2QGT0,
A0A5G2QH26, A0A5G2QHU8, A0A5G2QI76, A0A5G2QKQ6, A0A5G2QLI8, A0A5G2QMT4, A0A5G2QN05, A0A5G2QNB1, A0A5G2QNC9, A0A5G2QNG2, A0A5G2QNM1, A0A5G2QNP1, A0A5G2QQ32, A0A5G2QQL0, A0A5G2QQR4, A0A5G2QQW9, A0A5G2QRR1, A0A5G2QSJ9, A0A5G2QTW4, A0A5G2QUM5, A0A5G2QUW0, A0A5G2QUX1, A0A5G2QW00, A0A5G2QWM1, A0A5G2QXQ4,
A0A5G2QXR6, A0A5G2QXT9, A0A5G2QY93, A0A5G2QYL1, A0A5G2QZG6, A0A5G2QZJ7, A0A5G2R009, A0A5G2R0S8, A0A5G2R1Q6, A0A5G2R1T9, A0A5G2R2Q6, A0A5G2R350, A0A5G2R364, A0A5G2R3D3, A0A5G2R4Q3, A0A5G2R4Q9, A0A5G2R5W2, A0A5G2R626, A0A5G2R6E3, A0A5G2R6T8, A0A5G2R6Z9, A0A5G2R707, A0A5G2R895, A0A5G2R9K1, A0A5G2R9L0,
A0A5G2RA61, A0A5G2RAC5, A0A5G2RB03, A0A5G2RBF5, A0A5G2RBJ3, A0A5G2RBJ7, A0A5G2RC19, A0A5G2RDC0, A0A5G2RDI1, A0A5G2RF97, A0A5G2RFW3, A0A5G2RG92, A0A5G2RH70, A0A5G2RKG6, A0A5G2RKI7, A0A5G2RLG7, A0A5G2RLT5, A0A5G2RM13, A0A5G2RN55, A0A8D0TMC6, A0A8D1EXQ9, A0A8W4F7Y8, A0A8W4F805, A0A8W4F853, A0A8W4F8C8,
A0A8W4F9H2, A0A8W4FA51, A0A8W4FAI1, A0A8W4FBV6, A0A8W4FC41, A0A8W4FCA6, A0A8W4FCE3, A0A8W4FCI1, A0A8W4FD24, A0A8W4FD71, A0A8W4FDC4, A0A8W4FEB8, A0A8W4FET2, A0A8W4FEX5, A0A8W4FEX9, A0A8W4FFF9, A0A8W4FGJ4, A0A8W4FGW0, A0A8W4FHS6, A0A8W4FIT4, A0A8W4FIW5, A0A8W4FIY6, A0A8W4FJ76, A0A8W4FJA8, A0A8W4FJC3,
A0A8W4FJQ9, A0A8W4FJX2, A0A8W4FKI6, A0A8W4FKK6, A0A8W4FKL6, A0A8W4FKT9, A0A8W4FKW2, A0A8W4FLF1, A0A8W4FLV3, A0A8W4FMW3, A0A8W4FND5, A0A8W4FNM3, A0A8W4FNX0, A0A8W4FPK4, A0A8W4FPM8, A0A8W4FPX5, A0A8W4FR79, AAK1, ABL1, ABL2, ACVR1, ACVR1B, ACVR1C, ACVR2A, ACVR2B,
ACVRL1, ADPGK, AGK, AKT1, AKT2, AKT3, ALAS1, ALAS2, ASPNAT, ATAT1, ATM, ATR, AURKB, AURKC, AXL, BCKDK, BHMT, BLTP2, BMP2K, BMPR1A, BMPR1B, BMX, BRAF, BRSK1, BRSK2,
BTK, BUB1, CAMK1, CAMK1D, CAMK1G, CAMK2A, CAMK2B, CAMK2D, CAMK2G, CAMK4, CAMKK1, CAMKK2, CASK, CDC42BPA, CDC42BPB, CDC42BPG, CDC7, CDK1, CDK10, CDK11, CDK12, CDK13, CDK14, CDK15, CDK16,
CDK17, CDK18, CDK19, CDK2, CDK20, CDK3, CDK5, CDK5RAP1, CDK6, CDK7, CDK8, CDK9, CDKAL1, CDKL1, CDKL2, CDKL3, CDKL4, CDKL5, CERK, CERKL, CHEK1, CHEK2, CHUK, CILK1, CIT,
CLK1, CLK2, CLK3, CLK4, CLNS1A, CSF1R, CSK, CSNK1A1, CSNK1D, CSNK1E, CSNK1G1, CSNK1G2, CSNK1G3, CSNK2A1, CSNK2A2, DAPK1, DAPK2, DAPK3, DCAKD, DCLK1, DCLK2, DCLK3, DDR1, DDR2, DGKA,
DGKB, DGKD, DGKE, DGKG, DGKH, DGKI, DGKK, DGKQ, DGKZ, DLG1, DLG2, DLG3, DLG4, DLG5, DMPK, DOT1L, DSTYK, DYRK1A, DYRK1B, DYRK2, DYRK3, DYRK4, EGFR, EIF2AK1, EIF2AK2,
EIF2AK3, EIF2AK4, ELP3, EPHA1, EPHA2, EPHA3, EPHA4, EPHA5, EPHA6, EPHA7, EPHA8, EPHB1, EPHB2, EPHB3, EPHB4, ERBB2, ERBB4, ERN1, ERN2, F8S321, FASN, FER, FES, FGFR1, FGFR2,
FGFR3, FGFR4, FGR, FLT1, FLT3, FLT4, FNTA, FRK, FTCD, GAK, GCAT, GMPPA, GMPPB, GNPNAT1, GRK1, GRK2, GRK3, GRK4, GRK6, GSK3A, GSK3B, GUK1, HCK, HIPK1, HIPK2,
HIPK3, HIPK4, HUNK, HYAL1, IGF1R, IKBKB, INSR, INSRR, IRAK1, ITK, JAK1, JAK3, KAT14, KAT2A, KAT2B, KDR, KIT, KMT5A, KSR1, KSR2, LATS1, LATS2, LCK, LMTK1, LMTK2,
LMTK3, LOC100513119, LOC100518330, LOC100621492, LOC106504268, LRGUK, LRRK2, LYN, MAGI1, MAGI2, MAGI3, MAK, MAP2K1, MAP2K2, MAP2K3, MAP2K4, MAP2K5, MAP2K6, MAP2K7, MAP3K1, MAP3K10, MAP3K11, MAP3K12, MAP3K13, MAP3K14,
MAP3K15, MAP3K19, MAP3K20, MAP3K21, MAP3K4, MAP3K6, MAP3K7, MAP3K8, MAP3K9, MAP4K4, MAPK1, MAPK10, MAPK12, MAPK3, MAPK4, MAPK6, MAPK7, MAPK8, MAPK9, MAPKAPK2, MAPKAPK3, MAPKAPK5, MARK1, MARK2, MARK3,
MARK4, MAST1, MAST2, MAST3, MAST4, MASTL, MATK, MCAT, MELK, MERTK, MINK1, MKNK1, MKNK2, MOK, MPP2, MPP3, MPP4, MPP7, MST1R, MTOR, MTR, MUSK, MYLK, MYLK2, MYLK3,
MYLK4, NAA10, NAA11, NAA20, NAA30, NAA40, NAA50, NAA60, NAGS, NAT10, NAT14, NAT8, NAT9, NATD1, NEK1, NEK10, NEK11, NEK2, NEK3, NEK4, NEK5, NEK7, NEK8, NEK9, NIM1K,
NLK, NTRK1, NTRK2, NTRK3, NUAK1, NUAK2, OBSCN, PAK2, PAK3, PALS1, PALS2, PARP1, PARP11, PARP12, PARP14, PARP15, PARP16, PARP2, PARP3, PARP4, PARP8, PARP9, PASK, PBK, PDGFRA,
PDGFRB, PDIK1L, PDK1, PDK2, PDK3, PDK4, PDPK1, PEAK1, PHKG1, PHKG2, PI4K2A, PI4K2B, PI4KA, PI4KB, PIGG, PIGN, PIK3C2A, PIK3C2B, PIK3C2G, PIK3C3, PIK3CA, PIK3CB, PIK3CD, PIK3CG, PIK3R4,
PIKFYVE, PIM1, PIM2, PIM3, PINK1, PIP4K2A, PIP4K2B, PIP4K2C, PIP5K1A, PIP5K1B, PIP5K1C, PIP5KL1, PKM, PKMYT1, PKN1, PKN2, PKN3, PLK1, PLK2, PLK3, PLK4, PLK5, PNCK, PRKAA1, PRKACA,
PRKACB, PRKCA, PRKCB, PRKCD, PRKCE, PRKCG, PRKCH, PRKCI, PRKCQ, PRKCZ, PRKD1, PRKD2, PRKD3, PRKDC, PRKG1, PRKG2, PRP4K, PSKH1, PTAR1, PTK2, PTK2B, PTK6, PTK7, RAF1, RET,
RIPK1, RIPK2, RIPK3, RIPK4, ROCK1, ROR1, ROR2, ROS1, RPS6KA1, RPS6KA2, RPS6KA3, RPS6KA4, RPS6KA5, RPS6KA6, RPS6KB1, RPS6KB2, RYK, SBK1, SBK2, SEPSECS, SETD7, SETDB1, SGK1, SGK2, SGK3,
SIK1, SIK2, SIK3, SLK, SMG1, SMS, SMYD3, SNRK, SPHK1, SPHK2, SPTLC2, SPTLC3, SRC, SRM, SRMS, SRPK1, SRPK2, SRPK3, STK10, STK11, STK16, STK17A, STK17B, STK32A, STK32B,
STK32C, STK33, STK35, STK36, STK38, STK38L, STK40, STYK1, SUV39H1, SUV39H2, SYK, TAOK1, TAOK2, TAOK3, TEC, TEK, TERT, TESK1, TESK2, TGFBR1, TGFBR2, TIE1, TIPARP, TJP1, TJP2,
TJP3, TKFC, TLK1, TLK2, TNIK, TNK1, TNK2, TNKS, TNKS2, TP53RK, TRIO, TRMU, TRPT1, TRRAP, TSR3, TSSK1, TSSK2, TSSK4, TSSK6, TTK, TXK, TYK2, TYRO3, ULK1, ULK2,
ULK3, VRK1, VRK2, WEE1, WEE2, WNK1, WNK2, WNK4, YES1, ZC3HAV1

Identifier: GO:0016740
Parent terms: is a catalytic activity
Child terms with annotated genes: transferase activity, transferring one-carbon groups (197); transketolase or transaldolase activity (4); acyltransferase activity (656); glycosyltransferase activity (256); transferase activity, transferring alkyl or aryl (other than methyl) groups (57); transferase activity, transferring nitrogenous groups (27); transferase activity, transferring phosphorus-containing groups (957); transferase activity, transferring sulphur-containing groups (72); selenotransferase activity (1); molybdopterin molybdotransferase activity (1); microtubule plus end polymerase activity (1); cholesterol-protein transferase activity (1); tRNA 5-taurinomethyluridine synthase activity (1)
